Set: ZNF557 human tf ARCHS4 coexpression
Species: Homo sapiens
Database: Enrichr library ARCHS4 TFs Coexp
Set type: genes whose expression correlates most with the named gene across public RNA-seq samples
Resource: http://amp.pharm.mssm.edu/archs4

Genes (299):
DDX50P1, TRIM5, ZNF562, NTNG1, HNRNPA1P54, CEP43, PDE11A, ALG10B, C2orf92, ZNF793, RP11-179A10.2, APOBEC3D, SPATA4, SPATA6L, ICA1L, CFAP97D1, COX6C, CA5A, ZNF431, PPP5D1P, PLEKHA3, RP11-1021N1.1, C1orf167, HEPACAM, SPACA9,
NEK8, CTD-2521M24.4, MYO3B, CEP152, C4orf36, RP11-154D6.2, RPSAP48, SYCE2, MRLN, AC073065.3, IBA57, ZNF774, RP11-10O17.1, MARVELD3, HAGH, MOGAT3, LCN15, SULT1C2, AP1S3, ST6GALNAC6, ERP29P1, ZNF688, MDM4, EPB41L4A, FANCD2,
PGBD4, ME2, ZBTB8A, ZNF716, PDCD6IPP2, MORN3, HCAR1, FAAP24, CH17-125A10.1, EXOSC6, RP11-455G16.1, CACNA1A, MPLKIP, AC006509.7, KIF6, ZNF66, STPG1, RILPL1, RP11-307A17.2, COX18, RP11-473P24.2, AP006285.1, AGO3, ZNF383, ZNF414,
F2RL3, ZNF527, FAM228B, MTND4P30, TERF1P5, FLT3LG, ZNF665, TMEM68, PCBD2, SLC35E3, KB-1980E6.2, RPS6KA5, AC110926.4, WIPF3, CSF2RA, TTC28, ONECUT3, AC016712.1, ADAMTS4, KCNJ2, LYRM4, CYSLTR1, FOXP1, OPA3, CYB5R5,
SPACA7, ZNF969P, PKD1L2, RP11-229P13.2, ZNF283, USP8, RNFT2, SSTR2, MIXL1, ZNF891, LPIN3, U2AF1, FTO, MARVELD2, SCLY, SLC60A2P1, TCF23, MIX23, TMEM116, ZSWIM1, ZNF99, RP1-34L19.1, SLC25A45, CFAP74, MCF2L2,
XPNPEP3, MARCKSL1P2, ZNF583, RP11-358L22.2, CRX, SENP7, SLC25A48, YWHAQP5, SHOX, CPEB1, BTBD7P1, GSTO2, RIC3, MYO15A, MLLT3, INKA2, RP11-354K4.1, NUGGC, GPLD1, SAG, BMPR1B, FAM186A, ZBTB25, APOOL, KCNG4,
UBXN2A, C2orf81, AC012454.4, DNAJC22, RHD, ZDHHC15, ZNF506, RP11-346I3.2, HMGN1P14, RP11-382D8.5, SPIRE2, CFAP92, CHST5, RP11-617J18.1, EXOSC2, BPNT1, ARHGEF26, STEEP1, FAM221A, SUZ12P1, ZBTB8B, RP11-153M7.3, LYPD5, IZUMO2, TLCD2,
CATSPER2, ZNF674, ANAPC1P1, SLC9A4, DPY19L4, SCAND2P, WFDC1, ZNF26, FAM124A, CPT1C, NOG, AKAP10, HRH4, GTF2IRD2, RAB12, ERCC4, TRIM72, BCDIN3D, ARHGAP11A, LRRC57, SRGAP1, PLD5, CADM1, RP5-1000K24.2, RP11-74M13.4,
NPFFR1, GEMIN6, KLLN, WBP2NL, MTHFD2P1, GCM1, PHC3, TJAP1, AL354828.2, AP006285.2, GTF2H5, ZNF268, AP4S1, ATP1A4, TNFSF13B, SLC30A3, ASPA, DMAC2L, LINC02210, RAD54L2, KIR3DX1, TSLIG3C, WTIP, NUBPL, CSKMT,
LRTM1, GYG2P1, PIAS2, CCDC122, DMC1, ZNF333, RP11-113I24.1, CENPV, NABP1, RP11-93O17.2, SLC26A8, RP11-480I12.9, SPATA17, TMEM213, COA8, AC111200.2, ZNF70, EML6, YIPF4, NIFKP4, PCDHB1, TSLIG1, EFCAB12, AC156455.2, CNR2,
RP11-24B13.2, RP11-15G8.1, ZC3H8, RSKR, Z97634.3, DISP2, ZNF714, FFAR4, P2RX5-TAX1BP3, VRK3, FOXL2NB, EIF3LP2, TBXA2R, ASB3, RNF122, MAS1, HDIP1, TRAPPC13P1, SLC35B1, CHST12, ZNF397, RP11-484L7.1, VDAC1P8, RP11-1348G14.1, RAD52,
ALG14, PDZD7, SLITRK5, PDCL, ARIH1, BTN3A2, SHISA9, CTC-281F24.3, CEP41, RP11-111M22.2, SLC25A53, RP11-694O4.1, ZNF765, TRIM73, HERC2P5, ZNF713, KCTD19, ZNF320, COX6B2, SCIN, TRIM41, CATIP, SLFN12L, RP11-628J14.1
